Organism: Drosophila melanogaster
Source: Alliance of Genome Resources disease annotations
Evidence codes: IEA electronic annotation

Associated genes (1):
- par-1 (par-1): implicated, CEA (PBac{UAS-par-1.R792G.HA}unspecified) PMID:29771303 | implicated via orthology, IEA based on MARK3 (Hsa)

Disease: visual impairment and progressive phthisis bulbi
An eye disease that is characterized by poor vision at birth, with development of bilateral phthisis by adulthood and that has material basis in homozygous mutation in the MARK3 gene on chromosome 14q3.
Identifier: DOID:0070356
Synonyms: MARK3-RELATED CONDITION; VIPB
Parent terms: is a autosomal recessive disease; is a Vision Disorders
